# Apamine

Organism: Homo sapiens
Source: DSigDB
Evidence: text mining of abstracts

Genes named with it (14):
- ATP8A2 (ATPase phospholipid transporting 8A2): PMID 20980552, 20042732, 20395536, 22227201, 20582262, 21723862
- CSF2RA (colony stimulating factor 2 receptor subunit alpha): PMID 22646737, 22492718, 23131510, 22217882, 20590607, 21362151
- EDN1 (endothelin 1): PMID 21382630, 22964465, 22537086, 20074365, 20465591, 22449375
- IKZF1 (IKAROS family zinc finger 1): PMID 23587809, 19969350, 20348218, 21880870, 24595308, 24428987
- KCNN3 (potassium calcium-activated channel subfamily N member 3): PMID 22416006, 22592639, 19944112, 23148317, 23174857, 24039913
- KNG1 (kininogen 1): PMID 23118129, 24778172, 24467384, 20590639, 21172909, 24280957
- P2RY2 (purinergic receptor P2Y2): PMID 20582262, 21606112, 21606112, 22131374, 21514126
- PAPSS1 (3'-phosphoadenosine 5'-phosphosulfate synthase 1): PMID 22592639, 21421490, 22025703, 23145946, 23946399, 22204342
- PAPSS2 (3'-phosphoadenosine 5'-phosphosulfate synthase 2): PMID 21426750, 20980552, 23525437, 22794265, 22592639, 19944112
- RHO (rhodopsin): PMID 20590639, 23390312, 20978884, 21382382, 24751709
- SLC25A20 (solute carrier family 25 member 20): PMID 20708065, 22072564, 21465567, 19437421, 24595308, 23723370
- SLC7A1 (solute carrier family 7 member 1): PMID 23723370, 22538863, 21615723, 21362151, 20870805, 23603277
- TRPV4 (transient receptor potential cation channel subfamily V member 4): PMID 23071308, 22049911, 24762817, 20194297, 24075884, 19996988
- VIP (vasoactive intestinal peptide): PMID 20428965, 20705903, 24041922, 24041922, 21514126
